Organism: Sus scrofa
Source: Gene Ontology annotations
Aspect: biological process
Evidence codes: IEA electronic annotation

Genes annotated directly (2):
- MDK (midkine): involved in, IEA
- CD24: involved in, IEA

GO term: positive regulation of inflammatory response to wounding
Any process that activates or increases the frequency, rate or extent of the inflammatory response to wounding.
Identifier: GO:0106016
Parent terms: is a positive regulation of inflammatory response; is a regulation of inflammatory response to wounding; is a positive regulation of response to wounding
Regulates: positively regulates inflammatory response to wounding
